Organism: Homo sapiens
Source: GenCC gene-disease validity submissions

Genes (2):
- IMPDH2 (inosine monophosphate dehydrogenase 2): supportive (autosomal dominant, Orphanet) PMID:34305140
- NR4A2 (nuclear receptor subfamily 4 group A member 2): supportive (autosomal dominant, Orphanet) PMID:31922365

Disease: autosomal dominant dopa-responsive dystonia
Identifier: MONDO:0971063
